RGMB (Homo sapiens): relations recorded in curated interaction databases

RGMB interacts with ACVR1 (BioGRID) [PMID 15671031]; ACVR2A (BioGRID) [PMID 15671031]; ACVR2B (BioGRID) [PMID 15671031]; BMP2 (IntAct/DIP/BioGRID) [PMID 15671031, 25938661]; BMP4 (BioGRID) [PMID 15671031]; BMPR1A (BioGRID) [PMID 15671031]; BMPR1B (BioGRID) [PMID 15671031].